Organism: Homo sapiens
Source: Probes & Drugs

Targets (4):
- DRD4 (dopamine receptor D4): cellular pActivity 6.72
- DRD2 (dopamine receptor D2): cellular pActivity 6.49
- DRD1 (dopamine receptor D1): biochemical pActivity 5.02
- DRD3 (dopamine receptor D3): cellular pActivity 8.55

Compound: PD090960
